Organism: Xenopus laevis
Source: Gene Ontology annotations
Aspect: molecular function
Evidence codes: ISS sequence or structural similarity

Genes annotated directly (1):
- cirbp.L (cold inducible RNA binding protein L homeolog): enables, ISS

GO term: small ribosomal subunit rRNA binding
Binding to small ribosomal subunit RNA (SSU rRNA), a constituent of the small ribosomal subunit. In S. cerevisiae, this is the 18S rRNA.
Identifier: GO:0070181
Synonyms: 18S rRNA binding; SSU rRNA binding
Parent terms: is a rRNA binding
